adult antennal lobe projection neuron VA1d adPN
Drosophila melanogaster, FlyBase phenotype annotations (phenotypic class, or the anatomical structure affected)

Adult uniglomerular antennal lobe projection neuron from the ad neuroblast lineage with dendrites that mainly innervate antennal lobe glomerulus VA1d. This is the seventh cell type to be generated post-embryonically by neuroblast ALad1 (Yu et al., 2010) and its axon innervates the anterior/ventral region of the lateral horn (Marin et al., 2002, Tanaka et al., 2004). There are around two of these per hemisphere, they fasciculate with the medial antennal lobe tract and they are cholinergic (Bates et al., 2020).

Identifier: FBbt:00067357
Synonyms: iACT (VA1d); mALT (VA1d); VA1d adPN; VA1d_adPN
Parent terms: is a secondary neuron; is a antennal lobe projection neuron to mushroom body; is a adult antennal lobe projection neuron to lateral horn; is a adult cholinergic neuron; is a adult antennal lobe projection neuron VA1d; is a adult uniglomerular antennal lobe projection neuron adPN

Genes whose perturbation gives this phenotype (1):
- Toll-6 (Toll-6): Toll-6<ex13> PMID:25741726; Toll-6<ex13> (somatic clone) PMID:25741726
